GOCC_CILIARY_ROOTLET
Homo sapiens, MSigDB 2026.2.Hs, GO cellular component

ciliary rootlet

Exact source: GO:0035253

Members (9):
PJVK, ODAD3, KIF5B, CROCC, KIF5A, SPAG5, RAB28, PSEN1, KIF5C
